positive regulation of determination of dorsal identity
Macaca mulatta, Gene Ontology annotations

Any process that activates or increases the frequency, rate or extent of determination of dorsal identity.

Identifier: GO:2000017
Parent terms: is a positive regulation of developmental process; is a positive regulation of multicellular organismal process; is a regulation of determination of dorsal identity
Regulates: positively regulates determination of dorsal identity
Aspect: biological process
Evidence codes: IEA electronic annotation

Genes annotated directly (1):
- ACVR1 (activin A receptor type 1): involved in, IEA
